# Small Superior Vagus Ganglion MP:0001102

Organism: Mus musculus
Source: Enrichr library MGI Mammalian Phenotype Level 4 2024
Set type: genes associated with a phenotype
Resource: http://www.informatics.jax.org/

Genes (38):
Abhd11, Alox15, Ankfy1, Ap2s1, B2m, Bfsp1, Casr, Cd22, Cdk6, Cep83, Clca1, Clps, Csf3r, Cst3, Dnase1l2, Dnm2, Emc6, Enam, Erbb2, Foxn1, Fzd5, Gm28042, Hoxa1, Igflr1, Il20rb,
KIAA0825, Lamtor1, Lypd6, Med1, Mtpap, Ncoa5, Panx2, Parg, Polb, Sun1, Taf8, Tiparp, Tmub2
